Erectile Dysfunction
Homo sapiens, Harmonizome dataset DisGeNET Gene-Disease Associations

Link: https://www.disgenet.org/browser/0/1/0/C0242350
Set type: disease
Association: gene-disease associations curated from genetic association studies
Measurement: genetic association by data aggregation from genome-wide association and other genetic association studies

Genes (241):
ABCC4, ABCD1, ACCS, ACE, ACHE, ACOXL, ACSS2, ACTB, ADIPOQ, ADRA1A, ADRB3, AGER, AGT, AHSG, AIP, AKT1, ALB, ALCAM, ALDH7A1, AMBP, ANGPT1, ANGPT2, ANOS1, AR, ARG1,
ARG2, ATM, ATXN8, BAD, BAX, BCL2, BCL2L1, BDNF, BGLAP, BMP2, CACNA1G, CAMP, CASP1, CASP3, CCHCR1, CCND1, CCND2, CD37, CD40, CDH13, CDH23, CDH5, CES2, CFL1, CFTR,
CHD7, CIT, CLOCK, CNR1, COA8, COMP, COQ2, CRP, CXCL12, CXCR3, CYP19A1, DDAH1, DDAH2, DDIT4, DECR1, DKK2, DKK3, DRD2, DRD4, DUSP6, DYNLL1, EBPL, EDN1, EDNRA, EGF,
ELK3, ENG, ENO2, EPO, ESM1, FABP4, FGF17, FGF2, FGF8, FGFR1, FLNA, FMR1, FSHR, GABPA, GH1, GJA1, GNB3, GNRH1, GNRHR, GPR101, GPT, GRAMD1B, GRIN3A, GRK2, GUCY1A1,
GUCY1B1, HAMP, HDAC3, HEXB, HFE, HJV, HMGCS2, HS6ST1, IGF1, IGFBP3, IL27, IL6, IL7R, ILK, IRF4, IRF8, KCNMA1, KDR, KISS1, KISS1R, KLK1, KLK3, KRT7, LBP, LEP,
LIMK1, LIMK2, LMNB1, LOX, LPL, MAPK8, MARCHF8, MATN2, MBP, MBTPS1, MCAM, MCHR2, MEN1, MLXIP, MSC, MSTN, MT-CO2, MTHFR, MYD88, MYLIP, MYOCD, NECTIN1, NEUROD1, NF2, NFE2L2,
NGF, NOS1, NOS2, NOS3, NPR1, NSMF, NT5C1A, NT5C2, NUS1, OCA2, OPRPN, OXTR, P2RY1, P2RY2, PAEP, PCSK9, PCYT1A, PDE3A, PDE5A, PDGFB, PEA15, PIK3CA, PIK3CB, PIK3CD, PIK3CG,
PITX3, PLA2G15, PNPLA2, POMC, PON1, PRKG1, PRL, PROK2, PROKR2, PSMB9, PTAFR, PTGFRN, PTK2B, PTX3, RAC1, REG1A, ROCK1, ROCK2, ROS1, S100A1, S100A8, S1PR2, SACS, SCLY, SDC1,
SELENBP1, SERPINF1, SHBG, SHH, SIM1, SIRT1, SLC2A1, SLC40A1, SLC5A12, SLC5A2, SMARCB1, SMR3A, SOAT1, SP140, SPRY4, SRC, SUFU, TAC3, TACR3, TAL1, TBPL1, TERT, TFR2, TGFB1, THPO,
TLR4, TNF, TNNI3, TP63, TRPM8, TTC7A, TTR, TWIST2, TYRP1, VEGFA, VHL, VIP, VPS51, VWF, WASF2, WDR11
